# ATP diphosphatase activity

Organism: Rattus norvegicus
Source: Gene Ontology annotations
Aspect: molecular function
Evidence codes: IEA electronic annotation; ISO sequence orthology; ISS sequence or structural similarity

Catalysis of the reaction: ATP + H2O = AMP + H+ + diphosphate.

Genes annotated directly (3):
- Enpp1 (ectonucleotide pyrophosphatase/phosphodiesterase 1): enables, ISS; IEA; ISO
- Enpp3 (ectonucleotide pyrophosphatase/phosphodiesterase 3): enables, ISS; IEA; ISO
- Nudt1 (nudix hydrolase 1): enables, ISO

Identifier: GO:0047693
Synonyms: adenosine triphosphate pyrophosphatase activity; ATP diphosphohydrolase (diphosphate-forming); ATP pyrophosphatase activity
Parent terms: is a nucleoside triphosphate diphosphatase activity
